Phosphatidylinositol 3-kinase complex, class I
Homo sapiens, Enrichr library Jensen COMPARTMENTS

Set type: proteins located in a subcellular compartment
Resource: http://compartments.jensenlab.org/

Genes (83):
- AGAP2 (ArfGAP with GTPase domain, ankyrin repeat and PH domain 2)
- AKT1 (AKT serine/threonine kinase 1)
- AKT1S1 (AKT1 substrate 1)
- ARHGEF25 (Rho guanine nucleotide exchange factor 25)
- ATG5 (autophagy related 5)
- BECN1 (beclin 1)
- CCNF (cyclin F)
- CD4 (CD4 molecule)
- CHKA (choline kinase alpha)
- CSF1 (colony stimulating factor 1)
- CSF1R (colony stimulating factor 1 receptor)
- CSH1 (chorionic somatomammotropin hormone 1)
- CSH2 (chorionic somatomammotropin hormone 2)
- CYTH3 (cytohesin 3)
- EGF (epidermal growth factor)
- EGFR (epidermal growth factor receptor)
- EIF4EBP1 (eukaryotic translation initiation factor 4E binding protein 1)
- ERBB2 (erb-b2 receptor tyrosine kinase 2)
- ERBB3 (erb-b2 receptor tyrosine kinase 3)
- FOXO1 (forkhead box O1)
- GNRH2 (gonadotropin releasing hormone 2)
- GSK3B (glycogen synthase kinase 3 beta)
- HCST (hematopoietic cell signal transducer)
- HRAS (HRas proto-oncogene, GTPase)
- ICOS (inducible T cell costimulator)
- ICOSLG (inducible T cell costimulator ligand)
- IMMT (inner membrane mitochondrial protein)
- INPP4B (inositol polyphosphate-4-phosphatase type II B)
- INPP5D (inositol polyphosphate-5-phosphatase D)
- INPP5J (inositol polyphosphate-5-phosphatase J)
- INS (insulin)
- IRS1 (insulin receptor substrate 1)
- KIDINS220 (kinase D interacting substrate 220)
- KIN (Kin17 DNA and RNA binding protein)
- KIT (KIT proto-oncogene, receptor tyrosine kinase)
- KRAS (KRas proto-oncogene, GTPase)
- MAP2K7 (mitogen-activated protein kinase kinase 7)
- MIR634 (microRNA 634)
- MPPH
- MTOR (mechanistic target of rapamycin kinase)
- MZF1 (myeloid zinc finger 1)
- NF1 (neurofibromin 1)
- PACS2 (phosphofurin acidic cluster sorting protein 2)
- PAQR3 (progestin and adipoQ receptor family member 3)
- PBK (PDZ binding kinase)
- PHLDB2 (pleckstrin homology like domain family B member 2)
- PI3 (peptidase inhibitor 3)
- PIK3C2A (phosphatidylinositol-4-phosphate 3-kinase catalytic subunit type 2 alpha)
- PIK3C2B (phosphatidylinositol-4-phosphate 3-kinase catalytic subunit type 2 beta)
- PIK3C3 (phosphatidylinositol 3-kinase catalytic subunit type 3)
- PIK3CA (phosphatidylinositol-4,5-bisphosphate 3-kinase catalytic subunit alpha)
- PIK3CB (phosphatidylinositol-4,5-bisphosphate 3-kinase catalytic subunit beta)
- PIK3CD (phosphatidylinositol-4,5-bisphosphate 3-kinase catalytic subunit delta)
- PIK3CG (phosphatidylinositol-4,5-bisphosphate 3-kinase catalytic subunit gamma)
- PIK3R1 (phosphoinositide-3-kinase regulatory subunit 1)
- PIK3R2 (phosphoinositide-3-kinase regulatory subunit 2)
- PIK3R3 (phosphoinositide-3-kinase regulatory subunit 3)
- PIK3R4 (phosphoinositide-3-kinase regulatory subunit 4)
- PIK3R5 (phosphoinositide-3-kinase regulatory subunit 5)
- PIP4K2A (phosphatidylinositol-5-phosphate 4-kinase type 2 alpha)
- PLEK (pleckstrin)
- PPP1R12A (protein phosphatase 1 regulatory subunit 12A)
- PPP1R12C (protein phosphatase 1 regulatory subunit 12C)
- PTEN (phosphatase and tensin homolog)
- RAB21 (RAB21, member RAS oncogene family)
- RAB5A (RAB5A, member RAS oncogene family)
- RAC2 (Rac family small GTPase 2)
- RHD (Rh blood group D antigen)
- RHEB (Ras homolog, mTORC1 binding)
- RILP (Rab interacting lysosomal protein)
- RPS6 (ribosomal protein S6)
- RPS6KB1 (ribosomal protein S6 kinase B1)
- SGK3 (serum/glucocorticoid regulated kinase family member 3)
- SMUG1 (single-strand-selective monofunctional uracil-DNA glycosylase 1)
- SRC (SRC proto-oncogene, non-receptor tyrosine kinase)
- SRSF4 (serine and arginine rich splicing factor 4)
- SYK (spleen associated tyrosine kinase)
- TNS1 (tensin 1)
- TP53 (tumor protein p53)
- TP53AIP1 (tumor protein p53 regulated apoptosis inducing protein 1)
- VAV2 (vav guanine nucleotide exchange factor 2)
- VPS16 (VPS16 core subunit of CORVET and HOPS complexes)
- WDR18 (WD repeat domain 18)
